Pseudomonas phage Pf3: curated Gene Ontology annotations
Source: UniProt-GOA
Evidence codes: IPI physical interaction; ISS sequence or structural similarity

host cell membrane (cellular component, GO:0033644)
- VI (Head virion protein G6P): located in, ISS
- III (Attachment protein G3P): located in, ISS

host cell plasma membrane (cellular component, GO:0020002)
- 301 (Putative Gene 1 protein): located in, ISS

protein binding (molecular function, GO:0005515)
- VIII (Capsid protein G8P): enables, IPI with UniProtKB:P25714 PMID:18996118
